Organism: Escherichia coli K-12
Source: Gene Ontology annotations
Aspect: biological process
Evidence codes: IMP mutant phenotype

Genes annotated directly (1):
- rimK (ribosomal protein S6 modification protein): acts upstream of or within, IMP PMID:2570347

GO term: C-terminal protein amino acid modification
The alteration of the C-terminal amino acid residue in a protein.
Identifier: GO:0018410
Parent terms: is a post-translational protein modification
